Organism: Homo sapiens
Source: Enrichr library PFOCR Pathways 2023
Set type: genes read from a pathway figure of a published paper
Resource: https://pfocr.wikipathways.org/

Genes (26):
ADAM17, APOE, APP, CREBBP, EP300, GDI2, HDAC1, HES1, HEY2, KAT2A, KAT2B, MAML3, NCOR2, NCSTN, NOTCH1, NOTCH3, NOTCH4, NRXN3, NUMB, OTX2, PSEN1, PTCRA, RAB11A, RAP1A, SHC1,
SNW1

Gene list: PMC5009326 F3
Study: PMC5009326
